Organism: Saccharomyces cerevisiae
Source: YeastEnrichr library GO Biological Process 2018
Set type: genes annotated to a Gene Ontology biological process

Genes (14):
- PRS5 (ribose phosphate diphosphokinase subunit PRS5)
- ADE13 (adenylosuccinase ADE13)
- ADE16 (bifunctional phosphoribosylaminoimidazolecarboxamide formyltransferase/IMP cyclohydrolase ADE16)
- ADE8 (phosphoribosylglycinamide formyltransferase)
- ADE5
- PRS2 (ribose phosphate diphosphokinase subunit PRS2)
- PRS1 (ribose phosphate diphosphokinase subunit PRS1)
- ADE2 (phosphoribosylaminoimidazole carboxylase ADE2)
- ADE17 (bifunctional phosphoribosylaminoimidazolecarboxamide formyltransferase/IMP cyclohydrolase ADE17)
- ADE6 (phosphoribosylformylglycinamidine synthase)
- PRS4 (ribose phosphate diphosphokinase subunit PRS4)
- ADE1 (phosphoribosylaminoimidazolesuccinocarboxamide synthase)
- PRS3 (ribose phosphate diphosphokinase subunit PRS3)
- ADE12 (adenylosuccinate synthase)

Set: purine nucleotide biosynthetic process (GO:0006164)
